Organism: Caenorhabditis elegans
Source: Gene Ontology annotations
Aspect: molecular function
Evidence codes: IBA biological aspect of ancestor; IDA direct assay; IEA electronic annotation

Genes annotated directly (2):
- rft-1: enables, IDA PMID:23483992; IEA; IBA
- rft-2: enables, IDA PMID:23483992; IEA; IBA

GO term: riboflavin transmembrane transporter activity
Enables the transfer of riboflavin from one side of a membrane to the other. Riboflavin (vitamin B2) is a water-soluble B-complex vitamin, converted in the cell to FMN and FAD, cofactors required for the function of flavoproteins.
Identifier: GO:0032217
Parent terms: is a vitamin transmembrane transporter activity
